# cfa-miR-874

Organism: Canis lupus familiaris
Source: miRDB v6.0
Method: targets predicted by MirTarget, scored from 50 to 100; a score above 80 is most likely real

Predicted targets, score 80 to 90 (15):
CYP4F22 DLA-DMA FBXO33 HIF1AN HSPA12B IBSP LOC479185 MTMR11 PRDM1 PRKCSH RBSN RFTN1 RSPH1 SRP9 TMEM150C

Predicted targets, score 90 to 100 (1):
- MAGOH (mago homolog, exon junction complex subunit)

Transcript models since retired from RefSeq, score 80 or more (34):
XM_003435479, XM_005618773, XM_005627068, XM_005627673, XM_005627674, XM_005628242, XM_005628243, XM_005628244, XM_005630992, XM_005630993, XM_005637855, XM_005637877, XM_005640991, XM_005641191, XM_014108238, XM_014110038, XM_014110168, XM_014111326, XM_014111327, XM_014112716, XM_014117213, XM_014118040, XM_014118041, XM_014118042, XM_014118836,
XM_014120042, XM_014120800, XM_014121411, XM_014121668, XM_014121671, XM_014122099, XM_540396, XM_844427, XM_845144
